Set: E2F7 human tf ARCHS4 coexpression
Species: Homo sapiens
Database: Enrichr library ARCHS4 TFs Coexp
Set type: genes whose expression correlates most with the named gene across public RNA-seq samples
Resource: http://amp.pharm.mssm.edu/archs4

Genes (299):
ACTL6A, AEN, AGPAT5, AL672296.1, ALYREF, ANLN, ARHGAP11A, ASPM, ATAD2, ATP5MC1P4, BCAR3, BHMT, BIRC5, BLM, BRCA1, BRCA2, BTG3, BUB1, BUB1B, C6orf118, CALU, CCNA2, CCND1, CCNF, CCNO,
CCT2, CCT4, CCT5, CCT6A, CCT7, CDC20, CDC20B, CDC25A, CDC45, CDC6, CDC7, CDCA2, CDCA4, CDCA5, CDCA7L, CDCA8, CDK1, CDK2, CENPI, CENPN, CENPO, CENPQ, CENPU, CEP55, CFAP126,
CHAF1A, CHEK1, CIP2A, CIT, CKAP2L, CKAP5, CKS1B, CLIC4, CLSPN, COL13A1, CSE1L, CSRP2, CTB-2L9.1, CTD-2083E4.5, CTNNAL1, CTPS1, DDX21, DEK, DEPDC1, DEPDC1B, DHFR, DHX9, DIAPH3, DNA2, DTL,
E2F1, E2F8, ECT2, EIF3B, EIF4G1, EIF5A, ENO1, EPHA2, ERCC6L, ESPL1, ETF1, EXO1, FAM111B, FAM81B, FANCA, FANCI, FBXO5, FEN1, FOSL1, FOXM1, FOXN2, FOXN4, G3BP1, GAPDH, GARS1,
GART, GEMIN4, GINS1, GINS2, GLO1, GMNN, GTSE1, H2AZ1, HASPIN, HDGF, HEATR1, HELLS, HJURP, HMGA1, HMGA2, HNRNPA2B1, HNRNPAB, HNRNPF, HNRNPU, HROB, HSPD1, IARS1, ICMT, IGF2BP3, ILF3,
INCENP, IPO5, IPO7, IQGAP3, JPT2, KHSRP, KIF11, KIF14, KIF15, KIF20A, KIF22, KIF23, KIF24, KIF27, KIF2C, KIF4A, KIFC1, KIRREL1, KNTC1, KPNB1, LDHB, LIN9, LMNB1, LMNB2, LRRC9,
MAD2L1, MASTL, MCIDAS, MCM10, MCM2, MCM3, MCM4, MCM6, MCM7, MCMBP, MDC1, MELK, MKI67, MRPS6P2, MSH6, MYBL2, NCAPD2, NCAPG, NCAPG2, NCAPH, NDC1, NDC80, NEK2, NEMP1, NOLC1,
NONO, NPM1, NSD2, NT5E, NUF2, NUP153, NUP155, NUP188, NUP205, NUP62CL, NUSAP1, OR7E14P, ORC1, PA2G4, PAICS, PALM2AKAP2, PARP1, PBK, PCNA, PGAM1, PIP5K1A, PKM, PKMYT1, PLK1, PLK4,
PMAIP1, POGLUT3, POLA1, POLD3, POLQ, PPIA, PPM1G, PRIM1, PRKDC, PRR11, PSIP1, PSMD2, PTBP1, PTGES3, PTPN14, PTPRK, R3HCC1L, RACGAP1, RAD54L, RAI14, RAN, RBBP8, RCC1, RCC2, RECQL4,
RFC4, RFC5, RFWD3, RHOQP1, RNASEH2A, RRM1, RRM2, RRP1B, RUMY1, RUMY4, SAE1, SERBP1, SF3B3, SGO1, SHCBP1, SHMT2, SIX6, SKA3, SLC1A5, SLC20A1, SLC7A1, SMARCC1, SMC1A, SMC2, SMC4,
SMURF2, SNRPGP4, SPAG5, SPAG6, SPDL1, SRSF1, SRSF10, SSRP1, STIL, SUPT16H, SYNCRIP, TARS1, TCF19, TEDC2, TFDP1, TICRR, TIMELESS, TMPO, TNFRSF10B, TNPO1, TOPBP1, TPX2, TRIP13, TSR1, TTC29,
TUBA1B, TUBB, TUBG1, TYMS, U2SURP, UBE2S, UBE2T, UNG, URB2, USP1, VEGFC, WDHD1, WDR5, WDR76, WRAP53, XPO1, XPO5, XPOT, XRCC6, YWHAE, ZNF146, ZNF35, ZNF367, ZWINT
